GO term: 3-demethylubiquinone 3-O-methyltransferase activity
Species: Drosophila melanogaster
Database: Gene Ontology annotations
Description: Catalysis of the reaction: a 3-demethylubiquinone + S-adenosyl-L-methionine = a ubiquinone + S-adenosyl-L-homocysteine.
Identifier: GO:0120537
Parent terms: is a O-methyltransferase activity; is a S-adenosylmethionine-dependent methyltransferase activity
Aspect: molecular function
Evidence codes: IEA electronic annotation

Genes annotated directly (1):
- Coq3 (Coenzyme Q3): enables, IEA
